# Adult neural stem cell, Retina

Organism: Homo sapiens
Source: CellMarker 2.0
Tissue: Retina
Condition: normal

Marker genes (2):
- ATP1A2 (ATPase Na+/K+ transporting subunit alpha 2): experiment (PMID 31543471)
- GJA1 (gap junction protein alpha 1): experiment (PMID 31543471)

Papers: Single-Cell RNA Sequencing of hESC-Derived 3D Retinal Organoids Reveals Novel Genes Regulating RPC Commitment in Early Human Retinogenesis. Stem cell reports 2019 (PMID 31543471)
